PFOCR Pathway Figure Associations 2024
Organism: Homo sapiens
Source: Harmonizome
Sets of genes/proteins extracted from pathway figures in research publications using optical character recognition, updated for 2024

EGFR, HBEGF (PMC138773__F2; Triple membrane-passing signal mechanism of EGFR transactivation (Pathway Figure Optical Character Recognition, ))
CD4, STAT3, ULBP2 (PMC11016009__F4; B7-H3 at the crossroads between tumor plasticity and colorectal cancer progression: a potential target for therapeutic intervention (Pathway Figure Optical Character Recognition, ))
FASN, LPL, PPARA (PMC3064322__F5; Model showing the regulation of PPARA by metabolism and PAR bZip transcription factors (Pathway Figure Optical Character Recognition, ))
CAP1, CDC42, NRG1 (PMC2043390__F9; Biphasic expression and up-regulation of HWP1 at the bud-hypha transition (Pathway Figure Optical Character Recognition, ))
ECT2, EGF, EGFR, GRB2 (PMC1369209__F3; Models for ECT-2 activation and its role in activating the EGFR/RAS/MAPK pathway (Pathway Figure Optical Character Recognition, ))
DCT, OCA2, TYRP1 (PMC1890551__F1; Eumelanin synthesis pathway and gene duplications in vertebrates (Pathway Figure Optical Character Recognition, ))
CTNNB1, DGKH, GSK3B, NXN, TCF7L1 (PMC2527618__F4; Graphic illustrating the roles of 8 genes implicated in the present study in lithium-sensitive signaling pathways (Pathway Figure Optical Character Recognition, ))
BCAT1, BCAT2, IVD, MCC (PMC2483283__F5; Leucine degradation pathway in mitochondria (Pathway Figure Optical Character Recognition, ))
CYP26B1, LRAT, STRA6 (PMC2803240__F8; Model of VA metabolism in neonatal rat lung (Pathway Figure Optical Character Recognition, ))
C3, PTEN, SRC (PMC1914109__F8; The p110D →RhoA →PTEN signalling pathway described in the text (Pathway Figure Optical Character Recognition, ))
ATR, H2AX, RBM17 (PMC11032739__F7; Musashi2 affecting radiosensitivity of lung cancer by modulating DNA damage repair (Pathway Figure Optical Character Recognition, ))
CRIPT, HERC1, KCNMB4, RAPGEF3, VCAN, WASF1 (PMC2724029__F4; Signaling networks upregulated in migrating neuroblasts (Pathway Figure Optical Character Recognition, ))
DLC1, EGF, EGFR, TF (PMC10559995__F1; Signaling Pathway of Estrogen Receptor (Pathway Figure Optical Character Recognition, ))
APC, CA1, CTNNB1, RHOA (PMC150458__F3; Known Wnt signaling pathways (Pathway Figure Optical Character Recognition, ))
CRH, LEP, NPY (PMC2923369__F2; Auto-layout of 'Caffeine (C) neighborhood' based on Ingenuity curated finding (IPA, Ingenuity® Systems) (Pathway Figure Optical Character Recognition, ))
NODAL, SMAD2, CRIPTO (PMC171388__F7; Model of Cripto’s inhibition of Act B signaling through the Smad2 pathway (Pathway Figure Optical Character Recognition, ))
CPE, NHLH2, PCSK2, POMC, PRCP, STAT3 (PMC3095770__F2; Hypothalamic proopiomelanocortin processing and the regulation of energy balance (Pathway Figure Optical Character Recognition, ))
AHR, CGAS, COL12A1, GPX2, IRF3, STAT3 (PMC10926624__F2; Molecular mechanisms of Trp metabolism in gastric cancer (Pathway Figure Optical Character Recognition, ))
CA1, EGF, FOXO1, MTOR, PI3 (PMC1934514__F2; Mechanisms of Action of GLP-1 in the Pancreas (Pathway Figure Optical Character Recognition, ))
CDH1, CTNNB1, PIP5K1A (PMC2655244__F8; Proposed model for the signaling pathway of Cao-induced keratinocyte differentiation (Pathway Figure Optical Character Recognition, ))
HMGB1, MKKS, MYD88 (PMC10286592__F1; How TBI altered calcium dependent PLC pathways, oxygen species scavenging system and p53 signalling (Pathway Figure Optical Character Recognition, ))
APC, CTNNB1, GSK3B, LRP5, LRP6, TEF (PMC317355__F3; Wnt-signaling pathway (Pathway Figure Optical Character Recognition, ))
BNIP3, CTSL, FBXO32, TRIM63 (PMC10970282__F8; Construction of the potential miRNA-target negative correlation regulatory network involved in the FoxO signaling pathway following G (Pathway Figure Optical Character Recognition, ))
CUL3, KEAP1, RBX1 (PMC10749620__F4; KEAP1-NRF2 by P62 non-canonical pathway (Pathway Figure Optical Character Recognition, ))
ATM, ATR, BRCA1, H2AX, MDC1 (PMC2940983__F1; Histone GH2AX and Poly(ADP ribose) as Clinical Pharmacodynamic Biomarkers (Pathway Figure Optical Character Recognition, ))
PCNA, RAD18, REV1 (PMC20438__F5; Schematic diagram of possible Rad6-mediated metabolic pathways (Pathway Figure Optical Character Recognition, ))
EDA, ELOVL2, FADS1, FADS2 (PMC2613033__F1; Genome-Wide Association Study of Plasma Polyunsaturated Fatty Acids in the InCHIANTI Study (Pathway Figure Optical Character Recognition, ))
GCN1, VAMP7 (PMC10140933__F12; Pathways of protein synthesis and transport activated by CsRALF34 overexpression (based on the KEGG signal pathway database) (Pathway Figure Optical Character Recognition, ))
GSK3B, IL1B, RGS4 (PMC2692422__F7; IL-1Beta-induced upregulation of RGS4 expression in colonic SMCs via canonical IKK2/IKBA/NFKB signaling is differentially modulated by the MAPK and PI3K/Akt/GSK3B pathways (Pathway Figure Optical Character Recognition, ))
CFTR, EBP, SRF, YY1 (PMC1216340__F10; Schematic model depicting potential mechanism that might contribute to epithelial-specific regulation of the CFTR gene (Pathway Figure Optical Character Recognition, ))
